# hypotrichosis 14

Organism: Xenopus laevis
Source: Alliance of Genome Resources disease annotations
Evidence codes: IEA electronic annotation

A hypotrichosis that is characterized by sparse to absent lanugo-like scalp hair, sparse and brittle eyebrows, and sparse eyelashes and body hair and that has material basis in homozygous or compound heterozygous mutation in the LSS gene on chromosome 21q22.

Associated genes (1):
- lss.S (lanosterol synthase (2,3-oxidosqualene-lanosterol cyclase) S homeolog): implicated via orthology, IEA based on LSS (Hsa)

Identifier: DOID:0080582
Synonyms: HYPT14
Parent terms: is a hypotrichosis
